PMC6696953 F2
Homo sapiens, Enrichr library PFOCR Pathways 2023

Study: PMC6696953
Set type: genes read from a pathway figure of a published paper
Resource: https://pfocr.wikipathways.org/

Genes (9):
- ADA (adenosine deaminase)
- LYAR (Ly1 antibody reactive)
- CALM3 (calmodulin 3)
- ALYREF (Aly/REF export factor)
- NONO (non-POU domain containing octamer binding)
- CALM2 (calmodulin 2)
- SYNCRIP (synaptotagmin binding cytoplasmic RNA interacting protein)
- SUMO2 (small ubiquitin like modifier 2)
- KCNN2 (potassium calcium-activated channel subfamily N member 2)
